Organism: Homo sapiens
Source: DisGeNET, all sources
Class: Disease or Syndrome

Score 0.3 or more (1):
BTK

Score 0.1 to 0.3 (1):
- PIK3R1 (phosphoinositide-3-kinase regulatory subunit 1)

Score below 0.1, mostly text-mined (66):
- IL6 (interleukin 6)
- CD19 (CD19 molecule)
- PLEK (pleckstrin)
- TLR9 (toll like receptor 9)
- ACP3 (acid phosphatase 3)
- TNFRSF17 (TNF receptor superfamily member 17)
- CD40 (CD40 molecule)
- IL4 (interleukin 4)
- NT5E (5'-nucleotidase ecto)
- SRC (SRC proto-oncogene, non-receptor tyrosine kinase)
- TLR4 (toll like receptor 4)
- TNF (tumor necrosis factor)
- TNFSF13B (TNF superfamily member 13b)
- TLR8 (toll like receptor 8)
- ALB (albumin)
- CD14 (CD14 molecule)
- CD80 (CD80 molecule)
- TNFRSF8 (TNF receptor superfamily member 8)
- CD40LG (CD40 ligand)
- CD79A (CD79a molecule)
- CR1 (complement C3b/C4b receptor 1 (Knops blood group))
- CYBB (cytochrome b-245 beta chain)
- TIMM8A (translocase of inner mitochondrial membrane 8A)
- FCER2 (Fc epsilon receptor II)
- FCGR3A (Fc gamma receptor IIIa)
- FCGR3B (Fc gamma receptor IIIb)
- FOXM1 (forkhead box M1)
- FLG (filaggrin)
- GAST (gastrin)
- GLA (galactosidase alpha)
- GRP (gastrin releasing peptide)
- IFNA1 (interferon alpha 1)
- IFNA13 (interferon alpha 13)
- IGLL1 (immunoglobulin lambda like polypeptide 1)
- IL1B (interleukin 1 beta)
- IL2RG (interleukin 2 receptor subunit gamma)
- IL10 (interleukin 10)
- ITIH4 (inter-alpha-trypsin inhibitor heavy chain 4)
- ITK (IL2 inducible T cell kinase)
- LAG3 (lymphocyte activating 3)
- LBR (lamin B receptor)
- CD99 (CD99 molecule (Xg blood group))
- PIK3CA (phosphatidylinositol-4,5-bisphosphate 3-kinase catalytic subunit alpha)
- PIK3CB (phosphatidylinositol-4,5-bisphosphate 3-kinase catalytic subunit beta)
- PIK3CD (phosphatidylinositol-4,5-bisphosphate 3-kinase catalytic subunit delta)
- PIK3CG (phosphatidylinositol-4,5-bisphosphate 3-kinase catalytic subunit gamma)
- PTPRC (protein tyrosine phosphatase receptor type C)
- RBMS1 (RNA binding motif single stranded interacting protein 1)
- CCL22 (C-C motif chemokine ligand 22)
- TLR2 (toll like receptor 2)
- UCHL1 (ubiquitin C-terminal hydrolase L1)
- DNALI1 (dynein axonemal light intermediate chain 1)
- CDR3 (Cerebellar degeneration-related autoantigen-3)
- AKAP17A (A-kinase anchoring protein 17A)
- SOCS1 (suppressor of cytokine signaling 1)
- TNFSF13 (TNF superfamily member 13)
- CD83 (CD83 molecule)
- TNFRSF13B (TNF receptor superfamily member 13B)
- HPGDS (hematopoietic prostaglandin D synthase)
- BLNK (B cell linker)
- TLR7 (toll like receptor 7)
- RNF216 (ring finger protein 216)
- NLRP3 (NLR family pyrin domain containing 3)
- TNFRSF13C (TNF receptor superfamily member 13C)
- TMEM132D (transmembrane protein 132D)
- NCF1 (neutrophil cytosolic factor 1)

Disease: X-linked agammaglobulinemia
UMLS: C0221026
